Gene list: HEXIM1 (JW) (HEXIM1)
Species: Homo sapiens
Database: Harmonizome dataset NURSA Protein Complexes
Set type: protein complex
Association: protein-protein complex associations by identification of protein in complex recovered using IP-MS
Measurement: protein complex by immuno-precipitation followed by mass spectrometry

Genes (72):
- ACTG1 (actin gamma 1)
- ACTG2 (actin gamma 2, smooth muscle)
- AHNAK (AHNAK nucleoprotein)
- CACNA2D4 (calcium voltage-gated channel auxiliary subunit alpha2delta 4)
- CCNT1 (cyclin T1)
- CCT2 (chaperonin containing TCP1 subunit 2)
- CCT4 (chaperonin containing TCP1 subunit 4)
- CCT5 (chaperonin containing TCP1 subunit 5)
- CCT8 (chaperonin containing TCP1 subunit 8)
- CDK13 (cyclin dependent kinase 13)
- CDK9 (cyclin dependent kinase 9)
- CKAP5 (cytoskeleton associated protein 5)
- CTNND2 (catenin delta 2)
- DCD (dermcidin)
- DCPS (decapping enzyme, scavenger)
- DSG1 (desmoglein 1)
- DSP (desmoplakin)
- EIF3F (eukaryotic translation initiation factor 3 subunit F)
- EIF4A2 (eukaryotic translation initiation factor 4A2)
- FKBP15 (FKBP prolyl isomerase family member 15)
- GAL3ST4 (galactose-3-O-sulfotransferase 4)
- GTF2I (general transcription factor IIi)
- GZMA (granzyme A)
- HCFC1 (host cell factor C1)
- HEXIM1 (HEXIM P-TEFb complex subunit 1)
- HEXIM2 (HEXIM P-TEFb complex subunit 2)
- HNRNPK (heterogeneous nuclear ribonucleoprotein K)
- HSP90AA1 (heat shock protein 90 alpha family class A member 1)
- HSP90AB1 (heat shock protein 90 alpha family class B member 1)
- HSPA1B (heat shock protein family A (Hsp70) member 1B)
- HSPA4L (heat shock protein family A (Hsp70) member 4 like)
- HSPA5 (heat shock protein family A (Hsp70) member 5)
- HSPA6 (heat shock protein family A (Hsp70) member 6)
- HSPA8 (heat shock protein family A (Hsp70) member 8)
- HSPB1 (heat shock protein family B (small) member 1)
- HSPD1 (heat shock protein family D (Hsp60) member 1)
- HUWE1 (HECT, UBA and WWE domain containing E3 ubiquitin protein ligase 1)
- IQGAP1 (IQ motif containing GTPase activating protein 1)
- KIF5C (kinesin family member 5C)
- LARP7 (La ribonucleoprotein 7, transcriptional regulator)
- LMNA (lamin A/C)
- LOC100131938
- MAD1L1 (mitotic arrest deficient 1 like 1)
- MEPCE (methylphosphate capping enzyme)
- MYH9 (myosin heavy chain 9)
- MYO5A (myosin VA)
- NUMA1 (nuclear mitotic apparatus protein 1)
- PCBP1 (poly(rC) binding protein 1)
- PCBP2 (poly(rC) binding protein 2)
- PCBP3 (poly(rC) binding protein 3)
- PHGDH (phosphoglycerate dehydrogenase)
- PRPH (peripherin)
- PTBP1 (polypyrimidine tract binding protein 1)
- RFC2 (replication factor C subunit 2)
- RPLP0 (ribosomal protein lateral stalk subunit P0)
- RUVBL1 (RuvB like AAA ATPase 1)
- S100A9 (S100 calcium binding protein A9)
- SMC2 (structural maintenance of chromosomes 2)
- SP110 (SP110 nuclear body protein)
- SPG7 (SPG7 matrix AAA peptidase subunit, paraplegin)
- TRIM28 (tripartite motif containing 28)
- TUBA1C (tubulin alpha 1c)
- TUBA3E (tubulin alpha 3e)
- TUBAL3 (tubulin alpha like 3)
- TUBB (tubulin beta class I)
- TUBB2A (tubulin beta 2A class IIa)
- TUBB4B (tubulin beta 4B class IVb)
- TUBB6 (tubulin beta 6 class V)
- U2AF1 (U2 small nuclear RNA auxiliary factor 1)
- UBA52 (ubiquitin A-52 residue ribosomal protein fusion product 1)
- VIM (vimentin)
- YBX1 (Y-box binding protein 1)
